Organism: Homo sapiens
Source: ChEA3 tissue library, lymphatic
Content: genes co-expressed with the factor in samples of this tissue

Co-expressed genes (300):
HAPSTR1 YTHDF3 RP4-758J24.4 KIAA0040 RTL1 OR2A1 CR848007.2 PRSS51 TAOK1 INSL6 FAM91A1 XXBAC-BPG181B23.6 RP11-848G14.2 BP-2171C21.2 RP11-755J8.1 RP11-403I13.4 RP1-172H20.4 RP11-307N16.6 CCPG1 RP13-228J13.10 RP11-586K12.13 RP11-403I13.9 RP11-213G2.1 EFR3B EAF1
RP11-69H7.2 UBXN8 CYP4F25P CTD-2285G11.1 FTCDNL1 H3P4 RP1-152L7.5 TP53TG3D RP13-210D15.4 ACSM4 BMS1P21 PDE4DIPP4 BP-2189O9.2 RP11-844P9.2 RP11-244E17.1 OR4N2 MGAT2 RP5-1059H15.1 CTC-312O10.2 ANKRD20A17P RP11-506K19.1 RP11-368M16.7 RP11-266K4.1 SLC68A1 ALDH3B1
RFPL1 RP11-250H24.2 RPL23AP34 RP13-210D15.9 SLC30A5 RP11-408E5.4 RP11-55J15.2 MGAM2 RP11-353N4.5 ANKRD20A2P SEPTIN14P19 FRG2KP GXYLT1P4 NAA60 AC025263.3 RP11-112J1.3 FAM74A3 AC027682.1 PGA5 SNX18P3 ADRB3 RP11-553K23.2 OR2A9P AC000095.12 AC008694.3
RP11-236F9.2 OOSP1 XXBAC-BPG32J3.20 DEFB109A BTNL10P RP11-23J9.7 RP11-211N8.3 PKD1L3 RP11-551L14.4 RP11-458D21.5 MBL1P PPP1R2P1 RP11-50E11.2 CCDC196 RNASE2 PFN1P6 AL365273.1 AC073135.8 CICP6 RP11-605P22.1 RP11-74M13.5 C3orf80 AC007272.3 AC073464.7 TMEM191B
AC144568.4 LINC00674 PGA4 SEC22B RP11-474N8.9 RP3-369A17.2 TRIOBP CCDC192 ST3GAL1P1 NUDT3 RBBP4P2 RP11-294C11.11 RP11-177B4.1 OR5BK1P ADAM20P1 RP11-104G3.2 RP5-1173I20.1 MMP12 PPP1R2P2 ZNRF2P2 RP11-1280N14.3 ZCCHC18 RPSAP65 USP3 RP11-23J9.6
AP005242.1 RPL23AP1 MICE OR2C3 REP15 SCAMP1 TSTD3P PTEN GIMD1 AC004381.8 ZFP92 SIGLEC22P SMIM10L2B PTCHD3P1 UBE2L2 KCNJ13 IQCF5 SERTM2 RP13-512J5.1 RP11-166N6.3 ULK4P2 NKX6-2 ANKRD20A1 RP11-481L19.3 PRM2
RP11-231C14.6 PDPK2P MOXD2P ATXN3L HCAR2 SYNJ2BP-COX16 PFN1P3 RP11-104H15.12 RP11-96L14.7 CALHM6 OR2A20P INHCAP ZNF883 SLC9C2 RP11-1036E20.7 RNASE3 DAQB-331I12.15 AC016582.2 RP11-113D6.10 SULT1A2 RP11-495P10.10 CC2D2B TMC3 ABHD16A SUGT1
GPR79P BMS1P17 PPP1R2P4 GRIFIN TAS2R12P RP11-403P17.5 LBX2 ZBTB45P2 RPL23AP87 XX-FW81066F1.2 RPS21P4 RP11-108M9.5 OR2A42 ERVMER34-1 LAP3 CCDC175 NPPA SPOPL HCAR3 IGLL3P SRP54-AS1 C16orf82 RP11-145E5.5 CSPG4P5 ALX3
SMIM10L2A TBC1D14 STRIP1 TTC4P1 AC010547.9 AC023908.1 ANKRD20A5P OR6F1 AC007283.4 RNY4P13 RPS10P14 VMA12 RP11-756A22.7 VN1R33P TAS2R1 AF011889.5 RP11-340E6.1 AC005255.3 GLUD1P2 TPTE2P2 ANKRD20A9P LRRC8B PPP1R2P10 RP11-84A14.6 DIRC3
GCSHP3 UHRF2P1 CST13P AC018755.18 SULT1A4 RP11-381O7.3 RP11-382B18.5 CCDC200 SUGT1P3 RP11-17M15.2 BEND3P3 C5orf67 CENPBD1P ACKR5 RP11-504P24.3 MRPL35P3 DDN CT83 RP11-407P15.1 ZNF322 BAALC RP11-295P9.13 CDRT15 CCDC150P1 ULK4P1
PSPC1P1 FLVCR2 CADM3 OR5AK1P HMGN2P27 RP11-1223D19.1 CYP2G1P OR5G4P GLUD1P3 CCDC180 CCDC197 LRRC7 FADS2B TUBA3C PRR34 RP13-33H18.1 RP11-402G3.3 OR8T1P RP11-894J14.5 ZFP90 KCTD11 SMPDL3B CXorf51B MISFA CTD-2666L21.1
LY6G6E PDPK1 RP11-741G21.1 RP11-131M6.1 RP11-262H14.11 LRRC37BP1 BX004987.1 PDZK1P1 RP11-505K9.4 CSAG3 KCNE3 ROCK1 RP11-215A19.2 GS1-114I9.3 RP11-249L12.1 PPP1R2 SMARCE1P7 RP11-690I21.3 SERTAD4BP RP11-574E24.3 AC098826.5 FAM153CP LRRC74BNL ZP3RP GRIP2

Transcription factor: ZNF267 (zinc finger protein 267)
